# left/right axis specification

Organism: Rattus norvegicus
Source: Gene Ontology annotations
Aspect: biological process
Evidence codes: IEA electronic annotation; ISO sequence orthology

The establishment, maintenance and elaboration of the left/right axis. The left/right axis is defined by a line that runs orthogonal to both the anterior/posterior and dorsal/ventral axes. Each side is defined from the viewpoint of the organism rather of the observer (as per anatomical axes).

Genes annotated directly (1):
- Notch1 (notch receptor 1): involved in, IEA; ISO

Genes annotated directly: acts upstream of or within, ISO (6):
- Epb41l5 (erythrocyte membrane protein band 4.1 like 5)
- Mns1 (meiosis-specific nuclear structural 1)
- Smo (smoothened, frizzled class receptor)
- Ift25 (intraflagellar transport 25)
- Ift172 (intraflagellar transport 172)
- Arl13b (ARF like GTPase 13B)

Genes annotated directly: involved in, ISO (6):
Cited2, Dll1, Notch2, Pitx2, Pkd1l1, Zic3

Identifier: GO:0070986
Synonyms: left-right axis specification
Parent terms: is a axis specification; part of left/right pattern formation
